Organism: Homo sapiens
Source: Human Phenotype Ontology gene annotations

Genes with this phenotype in their diseases (9):
- LPIN1 (lipin 1): Genetic recurrent myoglobinuria (ORPHA:99845, frequent)
- OBSCN (obscurin, cytoskeletal calmodulin and titin-interacting RhoGEF): Genetic recurrent myoglobinuria (ORPHA:99845, frequent)
- TGFB1 (transforming growth factor beta 1): Camurati-Engelmann disease (ORPHA:1328, very frequent)
- MT-CO1 (mitochondrially encoded cytochrome c oxidase I): Genetic recurrent myoglobinuria (ORPHA:99845, frequent)
- HSPG2 (heparan sulfate proteoglycan 2): Schwartz-Jampel syndrome (ORPHA:800, very frequent)
- DPYS (dihydropyrimidinase): dihydropyrimidinuria (OMIM:222748, 1/1)
- PFKM (phosphofructokinase, muscle): glycogen storage disease VII (OMIM:232800, 1/3)
- TANGO2 (transport and golgi organization 2 homolog): recurrent metabolic encephalomyopathic crises-rhabdomyolysis-cardiac arrhythmia-intellectual disability syndrome (OMIM:616878, 1/1)
- MT-CO3 (mitochondrially encoded cytochrome c oxidase III): Genetic recurrent myoglobinuria (ORPHA:99845, frequent)

Phenotype: Elevated circulating aldolase concentration
Concentration of fructose 1,6-bisphosphate aldolase in the blood circulation above the upper limit of normal.
Identifier: HP:0012544
Synonyms: Elevated aldolase level
Parent terms: is a Abnormal circulating aldolase concentration
